# histone acetylation (GO:0016573)

Organism: Drosophila melanogaster
Source: FlyEnrichr library GO Biological Process GeneRIF
Set type: genes linked to the term through PubMed papers that mention both

Genes (9):
Sin3A HDAC1 Gcn5 Sirt1 nej 192347 Lsd-2 HDAC6 ttk
